Gene set: MAK11
Species: Saccharomyces cerevisiae
Database: YeastEnrichr library PPI Hubs BioGRID 2018
Set type: interaction partners of the named gene

Genes (57):
- BRX1 (ribosome biogenesis protein BRX1)
- CBF5 (pseudouridine synthase CBF5)
- CIC1 (Cic1p)
- CRM1 (exportin CRM1)
- DBP7 (putative ATP-dependent RNA helicase)
- DBP9 (ATP-dependent DNA/RNA helicase)
- DHH1 (DExD/H-box ATP-dependent RNA helicase DHH1)
- DRS1 (putative ATP-dependent RNA helicase)
- EBP2 (Ebp2p)
- ERB1 (ribosome biogenesis protein ERB1)
- FPR3 (peptidylprolyl isomerase FPR3)
- FPR4 (peptidylprolyl isomerase FPR4)
- HAS1 (ATP-dependent RNA helicase HAS1)
- HUL5 (ubiquitin-ubiquitin ligase HUL5)
- LOC1 (Loc1p)
- MAK11 (Mak11p)
- MAK16 (ribosome biosynthesis protein MAK16)
- MAK5 (ATP-dependent RNA helicase)
- MMS22 (Mms22p)
- MRT4 (ribosome assembly factor MRT4)
- NIP7 (ribosome biosynthesis protein NIP7)
- NMD2 (Nmd2p)
- NOC2 (mRNA-binding ribosome synthesis protein NOC2)
- NOC3 (Noc3p)
- NOC4 (ribosome biosynthesis protein NOC4)
- NOG1 (putative GTPase NOG1)
- NOP1 (rRNA methyltransferase NOP1)
- NOP12 (rRNA-processing protein NOP12)
- NOP15 (rRNA-binding ribosome biosynthesis protein NOP15)
- NOP16 (Nop16p)
- NOP2 (rRNA (cytosine-C5-)-methyltransferase NOP2)
- NOP56 (snoRNP complex protein NOP56)
- NOP7 (mRNA-binding ribosome synthesis protein NOP7)
- NSA1 (ribosome biosynthesis protein NSA1)
- PUF6 (Puf6p)
- RLP24 (ATPase-activating ribosome biosynthesis protein)
- RLP7 (Rlp7p)
- ROK1 (RNA-dependent ATPase ROK1)
- RPC82 (DNA-directed RNA polymerase III subunit C82)
- RPF1 (rRNA-binding ribosome biosynthesis protein RPF1)
- RPF2 (rRNA-binding ribosome biosynthesis protein RPF2)
- RPL16A (60S ribosomal protein uL13 RPL16A)
- RPL24A (60S ribosomal protein eL24 RPL24A)
- RRP1 (Rrp1p)
- RRP14 (ribosome biosynthesis protein RRP14)
- RRP15 (rRNA-processing protein RRP15)
- RRP5 (Rrp5p)
- SBP1 (Sbp1p)
- SPB4 (ATP-dependent RNA helicase SPB4)
- SSB2 (Hsp70 family ATPase SSB2)
- SSF1 (rRNA-binding ribosome biosynthesis protein)
- TIF6 (translation initiation factor 6)
- TOM1 (E3 ubiquitin-protein ligase TOM1)
- UBP10 (ubiquitin-specific protease UBP10)
- ULP2 (SUMO protease ULP2)
- UTP22 (rRNA-processing protein UTP22)
- YTM1 (Ytm1p)
